# AHNAK

Organism: Homo sapiens
Source: Harmonizome dataset Pathway Commons Protein-Protein Interactions
Set type: interacting protein
Association: protein-protein associations from low-throughput or high-throughput protein-protein interaction data
Measurement: association by data aggregation

AHNAK nucleoprotein.  (NCBI Entrez Gene Database, 79026)

Genes (2435):
AAK1, AARS1, ABAT, ABCA1, ABCA9, ABCB1, ABCD3, ABCF1, ABCF3, ABLIM3, ABR, ABRA, ACAA1, ACACA, ACACB, ACAD9, ACADM, ACADVL, ACAP2, ACBD5, ACIN1, ACLY, ACO2, ACOT11, ACOT13,
ACOT8, ACOX1, ACP1, ACSL3, ACSL5, ACTA2, ACTB, ACTBL2, ACTC1, ACTG1, ACTL6A, ACTN1, ACTN4, ACTR1A, ACTR2, ACTR3, ADAM10, ADAMTS20, ADAP1, ADD1, ADD3, ADNP, ADRM1, AFDN, AFG2A,
AFG2B, AGK, AGL, AGO1, AGO2, AGPAT1, AGPS, AGRN, AHCY, AHNAK2, AHSG, AIDA, AIFM1, AIFM2, AIMP1, AIMP2, AIP, AJAP1, AKAP8, AKR1C1, AKT1, AKT1S1, ALB, ALDH1B1, ALDH2,
ALDH3A2, ALDH9A1, ALDOA, ALDOC, ALG3, ALKBH7, ALPK3, ALYREF, AMPD1, ANAPC1, ANAPC2, ANAPC7, ANK2, ANKRD11, ANLN, ANO5, ANP32A, ANP32B, ANXA1, ANXA11, ANXA2, ANXA3, ANXA4, ANXA5, ANXA6,
ANXA7, ANXA9, AP1B1, AP1G1, AP1M2, AP2A1, AP2A2, AP2B1, AP2M1, AP2S1, AP3B1, AP3D1, AP3S1, AP4B1, APBB1IP, APEX1, API5, APMAP, APOB, APOBEC3B, APOBEC3C, AQR, ARAP1, ARCN1, ARF1,
ARF3, ARF4, ARF5, ARF6, ARFGAP1, ARFGEF2, ARFIP1, ARG1, ARGLU1, ARHGAP1, ARHGAP35, ARHGAP8, ARHGDIB, ARHGEF1, ARHGEF10L, ARHGEF2, ARHGEF6, ARHGEF7, ARID1A, ARID4B, ARID5B, ARL1, ARL2, ARL6IP1, ARL8A,
ARMC8, ARPC3, ARPC4, ARSB, ASAH1, ASNS, ASPSCR1, ASS1, ATAD3A, ATF2, ATG3, ATG4B, ATG5, ATG7, ATIC, ATM, ATP1A1, ATP2A2, ATP2A3, ATP2B4, ATP4A, ATP5F1A, ATP5F1B, ATP5F1C, ATP5F1D,
ATP5MG, ATP5PB, ATP5PO, ATP6V0C, ATP6V0D1, ATP6V1A, ATP6V1B2, ATP6V1C1, ATP6V1C2, ATP6V1D, ATP6V1E1, ATP6V1G1, ATP6V1H, ATP9A, ATR, ATRX, AUH, AURKA, AURKB, AXIN1, AZI2, B3GAT3, BABAM1, BAG2, BAG6,
BAHCC1, BAIAP2, BASP1, BAZ1A, BAZ1B, BCAP29, BCAP31, BCAS2, BCCIP, BCKDHA, BCL7C, BCLAF1, BET1, BICRA, BID, BIN1, BLM, BLOC1S5, BLOC1S6, BMP2K, BPTF, BRD10, BRD2, BRD4, BRD7,
BRD8, BRI3BP, BRIX1, BROX, BRWD1, BSG, BTAF1, BUB1, BUB1B, BUB3, BUD13, BUD23, BUD31, BZW1, BZW2, C11ORF48, C11orf68, C18orf32, C19orf53, C1QBP, C4A, CAB39, CACNA1G, CACYBP, CAD,
CADPS2, CALCOCO2, CALD1, CALM1, CALML5, CALR, CALU, CAMK1D, CAMK2D, CAMK2G, CAMKK2, CAND1, CANX, CAP1, CAPG, CAPRIN1, CAPZA1, CAPZA2, CAPZB, CARD10, CARM1, CASK, CASP10, CAT, CAVIN1,
CAVIN3, CBFB, CBR3, CBX3, CCDC50, CCDC88C, CCM2L, CCNA2, CCNB1, CCNB2, CCND1, CCNO, CCNT1, CCT2, CCT3, CCT4, CCT5, CCT6A, CCT7, CCT8, CD44, CD46, CD9, CDC16, CDC20,
CDC23, CDC26, CDC27, CDC42, CDC42BPB, CDC42EP1, CDC5L, CDC73, CDH1, CDIPT, CDK1, CDK12, CDK2, CDK3, CDK4, CDK5, CDK5RAP2, CDK9, CDKN1B, CDKN2AIP, CDV3, CELF1, CELF2, CENPV, CEP170,
CEP55, CFAP91, CFL1, CHAF1B, CHCHD1, CHD1L, CHD3, CHD4, CHD7, CHD8, CHEK1, CHERP, CHLSN, CHMP1A, CHMP1B, CHMP2A, CHMP4B, CHMP5, CHP1, CILK1, CIRBP, CISD2, CKAP4, CKAP5, CKS1B,
CKS2, CLASP1, CLEC11A, CLIC1, CLIC2, CLIC5, CLINT1, CLNS1A, CLP1, CLSTN1, CLTA, CLTB, CLTC, CLTCL1, CNDP2, CNN2, CNOT1, CNOT10, CNOT11, CNOT12, CNOT3, CNOT4, CNOT9, CNPY3, CNTN5,
COG3, COG4, COL17A1, COL8A1, COLGALT1, COMMD3, COMMD5, COMT, COPA, COPB1, COPB2, COPE, COPG1, COPG2, COPS3, COPS5, COPS6, COPZ1, CORO1B, CORO1C, COXFA4, CPNE1, CPNE3, CPS1, CPSF1,
CPSF2, CPSF3, CPSF4, CPSF6, CPSF7, CPT1A, CRKL, CROCC, CRY1, CRY2, CRYBG1, CS, CSDE1, CSE1L, CSF1, CSK, CSMD2, CSNK1A1, CSNK2A1, CSNK2A2, CSNK2B, CSTA, CSTB, CSTF2, CSTF3,
CTBP1, CTNNA1, CTNNA2, CTNNB1, CTNND1, CTPS1, CTR9, CTSA, CTSD, CTTN, CUL1, CUL3, CWC15, CYBA, CYC1, CYCS, CYFIP1, CYP2C8, CYP2U1, CYP4Z2P, CYTH1, CYTH2, CYTH3, DAB2, DACT1,
DAGLB, DAP3, DARS1, DARS2, DAZAP1, DBN1, DBR1, DCD, DCPH1, DCTN1, DCTN2, DCTN3, DDB1, DDOST, DDR1, DDX1, DDX17, DDX18, DDX19A, DDX19B, DDX20, DDX21, DDX23, DDX24, DDX27,
DDX39A, DDX39B, DDX3X, DDX41, DDX42, DDX46, DDX47, DDX5, DDX50, DDX51, DDX54, DDX56, DDX6, DECR1, DEK, DENND3, DENND6B, DEPDC7, DES, DGAT2L7P, DGKK, DGKQ, DHX15, DHX16, DHX29,
DHX30, DHX58, DHX8, DHX9, DIAPH1, DIAPH3, DIDO1, DIMT1, DIP2B, DIRAS2, DIS3, DKC1, DLAT, DLD, DLST, DMAP1, DMD, DNAH2, DNAH8, DNAJA1, DNAJB1, DNAJB11, DNAJB12, DNAJC10, DNAJC13,
DNM1L, DNM2, DNMBP, DOCK1, DOCK2, DOCK5, DOCK6, DOCK8, DOK1, DPF2, DPM1, DRG1, DSC1, DSC2, DSG1, DSP, DST, DSTN, DTD1, DTX3L, DTYMK, DUSP15, DUSP23, DUSP3, DUT,
DYNC1H1, DYNC1I2, DYNC1LI1, DYNC1LI2, DYNLL1, DYNLRB1, DYRK1B, EBNA1BP2, ECH1, ECPAS, ECSIT, ECT2, EDC4, EEA1, EEF1A1, EEF1A2, EEF1B2, EEF1D, EEF1E1, EEF1G, EEF2, EEFSEC, EFTUD2, EGFR, EHD1,
EHD4, EHHADH, EHMT1, EIF2B1, EIF2B2, EIF2B3, EIF2B4, EIF2B5, EIF2D, EIF2S1, EIF2S2, EIF2S3, EIF3A, EIF3B, EIF3C, EIF3D, EIF3E, EIF3F, EIF3G, EIF3H, EIF3I, EIF3K, EIF3L, EIF3M, EIF4A1,
EIF4A2, EIF4A3, EIF4B, EIF4G1, EIF4G2, EIF4G3, EIF4H, EIF5, EIF5A, EIF5A2, EIF5B, ELAVL1, ELF2, ELFN1, ELMO3, ELP1, EMG1, ENAH, ENO1, ENO2, EP400, EPB41, EPB41L1, EPB41L2, EPB41L3,
EPB41L5, EPC1, EPCAM, EPDR1, EPHA2, EPN1, EPPK1, EPRS1, EPS15, EPS8, EPS8L2, EPS8L3, ERAL1, ERAP1, ERBB2, ERBIN, ERCC1, ERCC6L, ERGIC1, ERGIC3, ERH, ERLIN1, ERLIN2, ERO1A, ERP29,
ERP44, ERRFI1, ESPL1, ESR1, ESYT1, ESYT2, ETF1, ETFA, ETHE1, ETV3, ETV6, EWSR1, EXOC1, EXOC2, EXOC3, EXOC4, EXOC5, EXOC6, EXOC7, EXOC8, EXOSC1, EXOSC10, EXOSC4, EXOSC5, EXOSC6,
EXOSC9, EZR, F7, FABP5, FAF1, FAF2, FAM110A, FAM110B, FAM117B, FAM120A, FAM91A1, FANCD2, FANCI, FANCM, FAR2, FARSB, FASN, FASTKD1, FASTKD2, FAU, FBL, FBXO22, FCSK, FDFT1, FEN1,
FER, FERMT1, FERMT2, FERMT3, FGD4, FGFBP1, FH, FHOD1, FIP1L1, FIS1, FKBP1A, FLCN, FLG2, FLII, FLNA, FLNB, FLNC, FLOT1, FLOT2, FMNL1, FMR1, FN1, FNBP1L, FNIP1, FNTA,
FOSL2, FOXC2, FRMD6, FRMPD3, FRMPD4, FSCN1, FTSJ3, FUBP1, FUBP3, FUS, FXR1, FYTTD1, FZD10, FZR1, G3BP1, G3BP2, G6PD, GAA, GABARAP, GABARAPL1, GABARAPL2, GABRR1, GAK, GALE, GANAB,
GAPDH, GAPVD1, GAR1, GARS1, GART, GATAD2A, GATAD2B, GBF1, GCN1, GDI2, GEMIN4, GEMIN5, GEMIN6, GFAP, GFPT1, GGCT, GIGYF2, GLRX3, GLS, GLUD1, GLUD2, GLYR1, GMPS, GNA11, GNA14,
GNAI1, GNAI2, GNAI3, GNAS, GNB1, GNB2, GNB3, GNB4, GNL2, GNL3, GNPAT, GOLGA2, GOLGB1, GOLIM4, GOLPH3, GOPC, GOSR1, GOSR2, GOT1, GOT2, GPA33, GPC6, GPI, GPR158, GPRC5A,
GPS1, GPS2, GRB2, GRIPAP1, GRPEL1, GRWD1, GSDME, GSK3A, GSK3B, GSN, GSPT1, GSTK1, GSTO1, GSTP1, GSTT1, GTF2I, GTF3C1, GTF3C2, GTF3C3, GTF3C4, GTF3C5, GTPBP1, GTPBP10, GTPBP4, GULP1,
GVINP1, GYG1, GYS1, H1-1, H1-10, H1-2, H1-3, H1-4, H1-5, H2AC1, H2AC4, H2AZ1, H2AZ2, H2BC11, H2BC12L, H2BC13, H2BC14, H2BC21, H3-3A, H4C6, HACD3, HADHA, HADHB, HAUS7, HBA2,
HBS1L, HCFC1, HCFC2, HDAC1, HDAC2, HDAC6, HDHD5, HDLBP, HEBP1, HEBP2, HELLS, HEXIM1, HGS, HIC2, HIP1R, HIRA, HK1, HLA-A, HLA-B, HLA-C, HLA-H, HLTF, HMGA1, HMGB1, HMGB2,
HNRNPA0, HNRNPA1, HNRNPA1L2, HNRNPA2B1, HNRNPA3, HNRNPAB, HNRNPC, HNRNPD, HNRNPDL, HNRNPF, HNRNPH1, HNRNPH2, HNRNPH3, HNRNPK, HNRNPL, HNRNPM, HNRNPR, HNRNPU, HNRNPUL1, HNRNPUL2, HOOK1, HOXA10, HOXB5, HPRT1, HRNR,
HSD17B10, HSD17B4, HSDL2, HSP90AA1, HSP90AA2P, HSP90AB1, HSP90B1, HSPA12A, HSPA1B, HSPA1L, HSPA2, HSPA4, HSPA5, HSPA6, HSPA7, HSPA8, HSPA9, HSPB1, HSPD1, HSPE1, HSPG2, HSPH1, HTATSF1, HTT, HUWE1,
HYOU1, IARS1, IDH1, IDH2, IDI1, IDS, IFI16, IFRD1, IGF2BP1, IGF2BP2, IGF2BP3, IGF2R, IGHG2, IGHM, IGKV1-5, IK, IKBKE, IL16, IL1B, ILF2, ILF3, ILK, ILKAP, IMMT, IMPDH2,
INPP4B, INSM1, INTS1, INTS12, INTS13, INTS3, INTS6, INTS8, IPCEF1, IPO4, IPO5, IPO7, IPO9, IQGAP1, IQGAP2, IQGAP3, IQSEC1, ISG15, IST1, ITGA2, ITGA4, ITGA5, ITGA6, ITGAL, ITGAV,
ITGB1, ITGB4, ITPK1, JAK1, JCAD, JUN, JUP, KALRN, KANK2, KANSL1, KARS1, KBTBD6, KCNG3, KCTD12, KDM1A, KEAP1, KHDRBS1, KHSRP, KIAA0319, KIDINS220, KIF11, KIF12, KIF1A, KIF20B, KIF21A,
KIF27, KIF2A, KIF2C, KIF4A, KIF5B, KIFBP, KIFC1, KLB, KLC1, KLC2, KLC4, KLF10, KLHL40, KMT2A, KMT2D, KNL1, KPNA1, KPNA2, KPNB1, KRAS, KRT1, KRT10, KRT13, KRT14, KRT15,
KRT16, KRT17, KRT18, KRT19, KRT2, KRT24, KRT3, KRT31, KRT4, KRT5, KRT6A, KRT6B, KRT6C, KRT7, KRT73, KRT75, KRT76, KRT77, KRT78, KRT8, KRT80, KRT82, KRT9, KTI12, KTN1,
KYAT3, KYNU, LACTB, LAD1, LAMB2, LAMP1, LARP1, LARP4, LARP4B, LARP7, LARS1, LAS1L, LASP1, LBR, LBX2, LCN12, LCP1, LDHA, LDHB, LDLRAP1, LENG9, LETM2, LGALS1, LGALS3, LGALS3BP,
LGALS4, LGALS7B, LGMN, LGR5, LIMA1, LIMS1, LIN7C, LLGL2, LMNA, LMNB1, LMNB2, LMO7, LOX, LRBA, LRCH4, LRP10, LRP1B, LRPPRC, LRRC1, LRRC40, LRRC47, LRRC59, LRWD1, LSG1, LSM12,
LSM2, LSM3, LSM6, LSM7, LSR, LTV1, LUC7L2, LUC7L3, LUZP1, LUZP2, LYAR, LYN, LYZ, LZTS2, MACF1, MAD1L1, MAD2L1, MAGEB10, MAGED2, MAGEE2, MAGI1, MAP1A, MAP1B, MAP2K2, MAP2K3,
MAP2K4, MAP2K7, MAP3K1, MAP3K11, MAP3K5, MAP3K7, MAP4, MAP7, MAP7D1, MAPK1, MAPK14, MAPK3, MAPK7, MAPK8, MAPK8IP3, MAPKAPK3, MAPRE1, MARCKS, MARCKSL1, MARK1, MARK2, MARK3, MARK4, MARS1, MARVELD2,
MAST4, MATN4, MATR3, MAX, MBD3, MCC, MCF2L2, MCM2, MCM3, MCM4, MCM5, MCM6, MCM7, MCTP2, MDH2, MDM2, MDN1, MED1, MED12, MED12L, MED14, MED16, MED4, MELK, MET,
METTL13, MFHAS1, MGME1, MIB1, MICU1, MIDEAS, MIF, MIOS, MISP, MKI67, MLEC, MLH1, MLKL, MMP14, MOGS, MORF4L1, MORF4L2, MOSPD2, MOV10, MPG, MPP1, MPP2, MRE11, MRGBP, MRM1,
MRPL11, MRPL13, MRPL14, MRPL40, MRPL48, MRPS11, MRPS14, MRPS18B, MRPS18C, MRPS2, MRPS23, MRPS27, MRPS28, MRPS31, MRPS34, MRPS35, MRPS6, MRPS9, MRTFA, MRTO4, MSH2, MSH6, MSN, MTA2, MTA3,
MTDH, MTHFD1, MTOR, MTREX, MTRF1, MUC3A, MUC5AC, MVP, MX1, MYBBP1A, MYC, MYDGF, MYH10, MYH14, MYH9, MYL12B, MYL4, MYL6, MYL6B, MYO15B, MYO18A, MYO1B, MYO1C, MYO1D, MYO1E,
MYO6, MYO7B, MYOF, NAA15, NAA38, NACA, NACA4P, NACC1, NAIP, NAP1L1, NAPA, NAPG, NARS1, NARS2, NAT10, NAV3, NBN, NBR1, NCAPD2, NCAPG, NCAPH, NCBP1, NCOA7, NCOR1, NCOR2,
NDC80, NDUFA2, NDUFA5, NDUFA9, NDUFS3, NDUFV2, NECAP2, NEDD4, NEK9, NELFB, NELFCD, NELL1, NF1, NFIC, NFIL3, NFKB2, NHERF1, NHP2, NIBAN2, NIF3L1, NIP7, NIPBL, NIPSNAP1, NIPSNAP2, NME1,
NME2, NME2P1, NOA1, NOLC1, NOMO2, NONO, NOP14, NOP16, NOP2, NOP53, NOP56, NOP58, NPC1L1, NPEPPS, NPM1, NPR1, NPTX2, NQO2, NR2C2, NR2F2, NR2F6, NRAS, NRBP1, NRDC, NRG1,
NSDHL, NSF, NSMAF, NSMCE3, NSUN2, NSUN5, NTPCR, NUAK1, NUCLEOLIN, NUDC, NUDT1, NUDT21, NUDT4, NUF2, NUMA1, NUP107, NUP153, NUP155, NUP205, NUP210, NUP214, NUP37, NUP50, NUP88, NUP93,
NUP98, NUSAP1, NXF1, OAT, OBSCN, OLA1, OPA1, OPHN1, ORC2, ORC3, OSBP, OSBPL10, OTUB1, OTUD4, OXSR1, P4HB, PA2G4, PABPC1, PABPC4, PABPN1, PADI2, PAFAH1B2, PAICS, PAK1, PAK4,
PALD1, PARP1, PARP4, PARVA, PARVB, PAXIP1, PBRM1, PCBD1, PCBP1, PCBP2, PCF11, PCK2, PCNA, PCNT, PDAP1, PDCD10, PDCD4, PDCD5, PDCD6, PDCD6IP, PDHA2, PDHB, PDIA3, PDIA4, PDIA6,
PDLIM4, PDLIM5, PDLIM7, PDPK1, PDS5A, PDS5B, PDZD8, PELO, PELP1, PER1, PER2, PES1, PFDN2, PFKL, PFKM, PFKP, PFN1, PFN2, PGAM1, PGAM2, PGAM5, PGD, PGK1, PGM2, PHB1,
PHB2, PHF20, PHF6, PHGDH, PHLDA1, PHLDB1, PI4KA, PICALM, PIGK, PIGS, PIK3C2B, PIK3R1, PIK3R4, PIM1, PIN1, PIP, PITPNA, PITPNB, PITX2, PKLR, PKM, PKMYT1, PKN1, PKN2, PKP1,
PKP2, PKP3, PLA2G4A, PLA2G4B, PLAA, PLCB3, PLEC, PLEK2, PLEKHA2, PLEKHA5, PLEKHA7, PLEKHF2, PLEKHG3, PLEKHH1, PLIN3, PLK1, PLLP, PLOD1, PLOD2, PLOD3, PLRG1, PLS1, PLS3, PML, PNN,
PNO1, POF1B, POGZ, POLD1, POLD3, POLDIP3, POLE, POLG, POLR1A, POLR1C, POLR2A, POLR2B, POLR2C, POLR2E, POLR2H, POLR2I, POLR3A, POLR3C, POLR3D, POLR3E, POP1, POP4, POT1, POTEE, PPA2,
PPAN, PPFIA1, PPIA, PPIB, PPID, PPIF, PPIL4, PPIP5K2, PPL, PPM1A, PPM1D, PPP1CA, PPP1CB, PPP1R10, PPP1R12A, PPP1R7, PPP1R9B, PPP2CA, PPP2R1A, PPP2R1B, PPP2R2A, PPP2R2B, PPP2R2D, PPP2R3B, PPP4R3A,
PPP5C, PRAF2, PRCC, PRDX1, PRDX2, PRDX3, PRDX4, PRDX5, PRDX6, PREX2, PRG4, PRKAA1, PRKAA2, PRKAB1, PRKAB2, PRKACA, PRKAG1, PRKAG2, PRKAR1B, PRKAR2A, PRKCA, PRKCB, PRKCD, PRKCI, PRKCSH,
PRKDC, PRMT1, PRMT5, PRP4K, PRPF19, PRPF3, PRPF31, PRPF38B, PRPF39, PRPF4, PRPF40A, PRPF6, PRPF8, PRPH, PRPS2, PRR11, PRRC2A, PRRC2C, PRXL2A, PSEN1, PSIP1, PSMA2, PSMA3, PSMA4, PSMA5,
PSMA6, PSMA7, PSMB1, PSMB2, PSMB3, PSMB4, PSMB5, PSMC1, PSMC2, PSMC3, PSMC4, PSMC5, PSMC6, PSMD1, PSMD11, PSMD12, PSMD13, PSMD2, PSMD3, PSMD4, PSMD6, PSMG1, PSMG2, PSPC1, PSTPIP2,
PTBP1, PTBP2, PTBP3, PTCD3, PTGES2, PTGES3, PTK2, PTK2B, PTP4A1, PTPN1, PTPN9, PTPRD, PTPRF, PUF60, PUM1, PUM2, PURA, PUS1, PWP1, PYGB, QARS, QKI, QPCT, QPCTL, RAB10,
RAB11A, RAB11B, RAB11FIP5, RAB13, RAB14, RAB15, RAB17, RAB18, RAB19, RAB1A, RAB21, RAB23, RAB2A, RAB2B, RAB33B, RAB35, RAB39A, RAB3GAP1, RAB43, RAB5A, RAB5B, RAB5C, RAB6A, RAB7A, RAB8A,
RAB9A, RABAC1, RABEP1, RABL3, RABL6, RAC1, RAC2, RACGAP1, RACK1, RAD18, RAD21, RAD50, RAE1, RAG1, RALA, RALB, RALGAPA1, RALY, RAN, RANBP1, RANBP17, RANBP2, RANBP6, RANGAP1, RAP1A,
RAP1B, RAP1GDS1, RAP2B, RAP2C, RAPGEF4, RARS1, RARS2, RASL11A, RAVER1, RBBP4, RBBP5, RBBP6, RBBP7, RBFA, RBFOX2, RBM10, RBM12, RBM14, RBM15, RBM17, RBM19, RBM25, RBM26, RBM27, RBM28,
RBM34, RBM39, RBM4, RBM45, RBM7, RBMX, RBMXL2, RBX1, RCBTB1, RCC1, RCC2, RCN1, RCN2, RCOR1, RDX, RECQL, REPS1, RFC2, RFC3, RFC4, RFC5, RFX1, RFX5, RFX7, RGS7,
RHEB, RHOA, RHOC, RHOT1, RHOT2, RIF1, RIGI, RIMS1, RIMS2, RING1, RINT1, RIOK1, RMND1, RNF130, RNF17, RNF2, RNF32-DT, RNH1, RO60, ROCK2, RPA1, RPA2, RPA3, RPL10, RPL10A,
RPL10L, RPL11, RPL12, RPL13, RPL13A, RPL14, RPL15, RPL17, RPL18, RPL18A, RPL19, RPL21, RPL22, RPL23, RPL23A, RPL24, RPL26, RPL26L1, RPL27, RPL27A, RPL28, RPL29, RPL3, RPL30, RPL31,
RPL32, RPL35, RPL35A, RPL36, RPL36A, RPL36AL, RPL37A, RPL38, RPL4, RPL5, RPL6, RPL7, RPL7A, RPL8, RPLP0, RPLP1, RPLP2, RPN1, RPN2, RPP30, RPP38, RPRD2, RPS10, RPS11, RPS12,
RPS13, RPS14, RPS15, RPS15A, RPS16, RPS17, RPS18, RPS19, RPS2, RPS20, RPS21, RPS23, RPS24, RPS25, RPS26, RPS26P11, RPS27, RPS27L, RPS28, RPS29, RPS3, RPS3A, RPS4X, RPS5, RPS6,
RPS6KA1, RPS6KA3, RPS6KA4, RPS6KA5, RPS6KA6, RPS6KB2, RPS7, RPS8, RPS9, RPSA, RPTN, RRAS, RRAS2, RRBP1, RRM1, RRP12, RRP1B, RSF1, RSL1D1, RSRC2, RSU1, RTCB, RTN3, RTN4, RTRAF,
RUNX1, RUNX2, RUVBL1, RUVBL2, RXRB, S100A10, S100A11, S100A16, S100A2, S100A8, S100A9, S100B, SACK1H, SACM1L, SACS, SAFB2, SAMD9L, SAMHD1, SAR1A, SARNP, SARS1, SART1, SART3, SBNO2, SCAF8,
SCAMP1, SCAMP2, SCAMP3, SCARB2, SCCPDH, SCFD1, SCFD2, SCP2, SCRIB, SCYL2, SDAD1, SDF4, SDHA, SDHB, SEC11C, SEC22B, SEC23A, SEC23B, SEC24A, SEC24B, SEC24C, SEC31A, SEC31B, SEC61A1, SEC61B,
SEH1L, SEL1L, SELENBP1, SENP3, SEPTIN10, SEPTIN11, SEPTIN14, SEPTIN2, SEPTIN7, SEPTIN8, SEPTIN9, SERAC1, SERBP1, SERPINB12, SERPINB13, SERPINB2, SERPINB3, SERPINB4, SERPINH1, SET, SETD3, SETX, SF1, SF3A1, SF3A2,
SF3A3, SF3B1, SF3B2, SF3B3, SF3B4, SF3B5, SFI1, SFN, SFPQ, SFT2D3, SFXN1, SGK3, SGO2, SGPL1, SH3GL2, SH3RF1, SHANK2, SHB, SHC1, SHE, SHMT2, SHOC2, SHROOM3, SIGMAR1, SIK2,
SIK3, SIN3A, SIPA1, SIPA1L1, SIPA1L3, SIRT7, SKP1, SKP2, SLC1A3, SLC25A1, SLC25A10, SLC25A12, SLC25A13, SLC25A24, SLC25A3, SLC25A33, SLC25A5, SLC2A1, SLC30A9, SLC3A2, SLC7A5, SLIRP, SMAD2, SMAD4, SMAP2,
SMARCA2, SMARCA4, SMARCA5, SMARCAD1, SMARCB1, SMARCC1, SMARCC2, SMARCD1, SMARCE1, SMC1A, SMC2, SMC3, SMC4, SMC6, SMCHD1, SMN2, SMTN, SMYD4, SNAP23, SNAPC4, SNAPIN, SND1, SNF8, SNPH, SNRNP200,
SNRNP40, SNRNP70, SNRPA, SNRPA1, SNRPB, SNRPB2, SNRPC, SNRPD1, SNRPD2, SNRPD3, SNRPE, SNRPF, SNRPG, SNTB2, SNU13, SNUPN, SNW1, SNX1, SNX12, SNX13, SNX14, SNX19, SNX2, SNX24, SNX3,
SNX4, SNX5, SOX15, SPATA31H1, SPECC1L, SPEN, SPR, SPRR1A, SPTAN1, SPTBN1, SQOR, SQSTM1, SREK1, SRI, SRP14, SRP19, SRP54, SRP68, SRP72, SRP9, SRPK1, SRPK2, SRPRB, SRRM1, SRRM2,
SRRT, SRSF1, SRSF11, SRSF2, SRSF3, SRSF4, SRSF5, SRSF6, SRSF7, SRSF9, SSB, SSBP1, SSR4, SSRP1, SSUH2, ST13, ST6GAL2, ST6GALNAC6, STAB1, STAG1, STAG2, STAM, STAMBPL1, STARD10, STARD5,
STAT1, STAT3, STAU1, STBD1, STEAP3, STIP1, STK10, STK24, STK3, STK33, STK4, STOM, STOML2, STON2, STOX2, STRAP, STT3B, STX12, STX16, STX17, STX18, STX3, STX4, STX5, STXBP2,
STXBP3, STXBP5, SUB1, SUCLG1, SUCLG2, SUGT1, SUMO1, SUMO2, SUPT16H, SUPT5H, SUPT6H, SUPV3L1, SURF4, SUSD1, SWAP70, SYK, SYMPK, SYNCRIP, SYNE1, SYNE2, SYNJ2BP, TACSTD2, TAF12, TAF15, TAF2,
TAF5L, TAF9, TAGLN2, TANC2, TANK, TAOK1, TAP1, TAP2, TARDBP, TARS1, TBC1D2B, TBC1D4, TBK1, TBKBP1, TBL1XR1, TBL2, TCOF1, TCP1, TDG, TEC, TENM2, TENM3, TEX10, TEX2, TF,
TFAM, TFB2M, TFG, TFRC, TGM1, TGM2, TGM3, THAP1, THOC1, THOC2, THRAP3, TIA1, TIAL1, TIMM44, TIMM50, TIMM9, TJP1, TJP2, TK1, TKFC, TKT, TLN1, TLN2, TM9SF1, TMED10,
TMED2, TMED9, TMEM109, TMEM131L, TMEM160, TMEM214, TMEM33, TMOD2, TMOD3, TMPO, TMPRSS11A, TMX1, TNFAIP2, TNFAIP8, TNFRSF18, TNIK, TNK1, TNK2, TNPO1, TNPO2, TNR, TNRC6B, TNS2, TOM1, TOP1,
TOP2A, TOP2B, TOX4, TP53, TP53BP1, TP53BP2, TPD52, TPD52L2, TPH1, TPI1, TPM1, TPM3, TPM4, TPP1, TPR, TPX2, TRA2A, TRABD2A, TRAK1, TRAP1, TRAPPC3, TRAPPC4, TRIM21, TRIM24, TRIM25,
TRIM28, TRIM29, TRIP12, TRIP13, TRMT112, TRMT1L, TRMT6, TRMT61A, TRPM1, TRRAP, TRUB1, TSG101, TSLIG3B, TSPAN8, TSR1, TTC39B, TTC7A, TTC9C, TTK, TTLL12, TTN, TUBA1A, TUBA1B, TUBA1C, TUBA3C,
TUBA3E, TUBA4A, TUBB, TUBB1, TUBB2A, TUBB3, TUBB4B, TUBB6, TUBG1, TUBGCP2, TUBGCP3, TUBGCP4, TUFM, TWF1, TXLNA, TXLNG, TXN, TXNDC5, U2AF1, U2AF2, U2SURP, UBA1, UBA5, UBA52, UBAP2L,
UBASH3B, UBB, UBC, UBE2L3, UBE2M, UBE2N, UBE2O, UBE2Q1, UBE2S, UBE4B, UBL4A, UBN1, UBQLN1, UBQLN2, UBTF, UBXN1, UCHL3, UCHL5, UCK2, UGDH, UHRF1, ULK3, UMPS, UNC45A, UNC93B1,
UPF1, UPF2, UQCRC1, UQCRC2, UQCRFS1, URGCP, USE1, USH1C, USO1, USP10, USP15, USP24, USP36, USP39, USP48, USP8, USP9X, UTP18, UTP3, UTRN, VAC14, VAMP3, VAMP7, VAMP8, VAPA,
VAPB, VASP, VAV2, VCL, VCP, VDAC1, VDAC2, VDAC3, VIM, VIPAS39, VPS13A, VPS13B, VPS16, VPS18, VPS25, VPS26A, VPS28, VPS29, VPS33A, VPS33B, VPS35, VPS36, VPS37B, VPS45, VPS4A,
VPS4B, VPS51, VRK1, VSNL1, VTA1, VTI1A, VTN, WAPL, WASF2, WASHC2A, WASL, WBP2, WDFY3, WDR1, WDR11, WDR18, WDR33, WDR36, WDR43, WDR45B, WDR5, WDR77, WIPF1, WIZ, WNK1,
WRNIP1, XKRX, XPO1, XPO4, XPO5, XPO6, XPO7, XPOT, XRCC4, XRCC5, XRCC6, XRN2, XYLT1, YAE1, YAF2, YARS2, YBEY, YBX1, YBX3, YEATS4, YES1, YLPM1, YTHDC2, YTHDF1, YTHDF2,
YTHDF3, YWHAB, YWHAE, YWHAG, YWHAH, YWHAQ, YWHAZ, YY1, ZBTB18, ZBTB40, ZBTB7C, ZC3H15, ZC3H18, ZC3H4, ZC3H7B, ZC3HC1, ZFHX3, ZFP91, ZFPL1, ZFYVE1, ZNF106, ZNF185, ZNF326, ZNF354B, ZNF541,
ZNF586, ZNF638, ZNF703, ZNF740, ZNFX1, ZW10, ZWILCH, ZWINT, ZYX, ZZEF1

Link: http://www.ncbi.nlm.nih.gov/gene/79026
